positive regulation of TORC1 signaling
Mus musculus, Gene Ontology annotations

Any process that activates or increases the frequency, rate or extent of TORC1 signaling.

Identifier: GO:1904263
Synonyms: positive regulation of TORC1 signal transduction; up regulation of TORC1 signal transduction; up regulation of TORC1 signaling; up-regulation of TORC1 signal transduction; up-regulation of TORC1 signaling; upregulation of TORC1 signal transduction
Parent terms: is a positive regulation of TOR signaling; is a regulation of TORC1 signaling
Regulates: positively regulates TORC1 signaling
Aspect: biological process
Evidence codes: IBA biological aspect of ancestor; IDA direct assay; IEA electronic annotation; IGI genetic interaction; IMP mutant phenotype; ISO sequence orthology; ISS sequence or structural similarity

Genes annotated directly (31):
- Atp6v1e1 (ATPase, H+ transporting, lysosomal V1 subunit E1): involved in, ISO
- Rragb (Ras-related GTP binding B): involved in, IBA; IEA; ISO
- Rragc (Ras-related GTP binding C): acts upstream of or within, ISO | involved in, ISS; IBA; IEA; ISO
- Sik3 (SIK family kinase 3): involved in, ISS; ISO
- Ogt (O-linked N-acetylglucosamine (GlcNAc) transferase (UDP-N-acetylglucosamine:polypeptide-N-acetylglucosaminyl transferase)): acts upstream of or within, ISO | involved in, ISS; IEA; ISO
- Pip4p1 (phosphatidylinositol-4,5-bisphosphate 4-phosphatase 1): involved in, IMP PMID:29644770; ISO
- Lamtor1 (late endosomal/lysosomal adaptor, MAPK and MTOR activator 1): acts upstream of or within, ISO | involved in, IDA PMID:30020076; IEA; ISO
- Gpr137b (G protein-coupled receptor 137B): involved in, ISS; IBA; ISO
- Foxp1 (forkhead box P1): acts upstream of or within, IGI with Pten, Shq1 PMID:29057879
- Pim1 (Pim1, proto-oncogene, serine/threonine kinase): acts upstream of or within, ISO | involved in, ISS; IBA; IEA; ISO
- Otud5 (OTU domain containing 5): involved in, IBA; IEA; ISO
- Csnk1a1 (casein kinase 1, alpha 1): involved in, ISO
- Rraga (Ras-related GTP binding A): acts upstream of or within, ISO | involved in, ISS; IBA; IEA; ISO
- Shq1 (SHQ1 homolog (S. cerevisiae)): acts upstream of or within, IGI with Pten, Foxp1 PMID:29057879
- Clec16a (C-type lectin domain family 16, member A): involved in, ISO
- Flcn (folliculin): acts upstream of or within, ISO | involved in, ISS; IBA; IEA; ISO
- Usp4 (ubiquitin specific peptidase 4): acts upstream of or within, ISO | involved in, ISS; IEA; ISO
- Prmt1 (protein arginine N-methyltransferase 1): acts upstream of or within, ISO | involved in, IMP PMID:38006878; ISO
- Rheb (Ras homolog enriched in brain): involved in, IDA PMID:12820960; IDA PMID:16631613; IMP PMID:21321084; IBA; 2 more
- Usp32 (ubiquitin specific peptidase 32): involved in, ISS; IBA
- Klhl22 (kelch-like 22): acts upstream of or within, ISO | involved in, IMP PMID:29769719; ISS; IBA; IEA; 1 more
- Lamtor4 (late endosomal/lysosomal adaptor, MAPK and MTOR activator 4): involved in, ISS; ISO
- Gpr155 (G protein-coupled receptor 155): acts upstream of or within, ISO | involved in, ISS; ISO
- Ctns (cystinosis, nephropathic): involved in, IMP PMID:26449607
- Lamtor5 (late endosomal/lysosomal adaptor, MAPK and MTOR activator 5): involved in, ISS; IBA; ISO
- Wdr24 (WD repeat domain 24): acts upstream of or within, ISO | involved in, IDA PMID:36732624; ISS; IBA; IEA; 1 more
- Akt1 (Akt serine/threonine kinase 1): acts upstream of or within, ISO | involved in, ISS; IEA; ISO
- Atp6ap1 (ATPase, H+ transporting, lysosomal accessory protein 1): involved in, IDA PMID:35197629; IEA; ISO
- Mios (meiosis regulator for oocyte development): involved in, IMP PMID:35022234; IBA; IEA; ISO
- Fnip1 (folliculin interacting protein 1): acts upstream of or within, ISO | involved in, ISS; IEA; ISO
- Stambpl1 (STAM binding protein like 1): acts upstream of or within, ISO | involved in, IBA; IEA; ISO

Genes annotated directly: acts upstream of or within, ISO | involved in, IEA; ISO (9):
- Rbx1 (ring-box 1)
- Castor1 (cytosolic arginine sensor for mTORC1 subunit 1)
- Cul3 (cullin 3)
- Mat2a (methionine adenosyltransferase 2A)
- Rnf167 (ring finger protein 167)
- Srms (src-related kinase lacking C-terminal regulatory tyrosine and N-terminal myristylation sites)
- Sesn2 (sestrin 2)
- Src (src proto-oncogene, non-receptor tyrosine kinase)
- Samtor (S-adenosylmethionine sensor upstream of mTORC1)

Genes annotated directly: acts upstream of or within, ISO (16):
Atxn3, Depdc5, Mtor, Nlk, Nmt1, Nprl2, Peli1, Prkaa1, Prkaa2, Rnf152, Rptor, Tsc1, Tsc2, Ube3a, Ywhag, Zdhhc3

Genes annotated directly: involved in, ISS; IBA; IEA; ISO (5):
- Lamtor2 (late endosomal/lysosomal adaptor, MAPK and MTOR activator 2)
- Lamtor3 (late endosomal/lysosomal adaptor, MAPK and MTOR activator 3)
- Rragd (Ras-related GTP binding D)
- Seh1l (SEH1-like (S. cerevisiae)
- Wdr59 (WD repeat domain 59)

Genes annotated directly: involved in, ISS; IEA; ISO (9):
- Tbk1 (TANK-binding kinase 1)
- Atp6v0c (ATPase, H+ transporting, lysosomal V0 subunit C)
- Sec13 (SEC13 homolog, nuclear pore and COPII coat complex component)
- Otub1 (OTU domain, ubiquitin aldehyde binding 1)
- Atp6v0d1 (ATPase, H+ transporting, lysosomal V0 subunit D1)
- Slc38a9 (solute carrier family 38, member 9)
- Atp6v1a (ATPase, H+ transporting, lysosomal V1 subunit A)
- Ep300 (E1A binding protein p300)
- Fnip2 (folliculin interacting protein 2)

Genes annotated directly: involved in, IEA; ISO (5):
Lars1, Pih1d1, Syk, Rps6kb1, Atp6v1d

Genes annotated directly: involved in, IBA (4):
- Gpr137 (G protein-coupled receptor 137)
- Gpr137c (G protein-coupled receptor 137C)
- Rhebl1 (Ras homolog enriched in brain like 1)
- Wac (WW domain containing adaptor with coiled-coil)
